Gene list: positive regulation of glycogen metabolic process
Species: Homo sapiens
Database: Harmonizome dataset GO Biological Process Annotations 2025
Description: Any process that activates or increases the frequency, rate or extent of the chemical reactions and pathways involving glycogen. (Gene Ontology, GO_0070875)
Link: http://amigo.geneontology.org/amigo/term/GO:0070875
Set type: biological process
Association: gene-biological process associations from curated gene annotations
Measurement: association by literature curation

Genes (16):
- AKT1 (AKT serine/threonine kinase 1)
- AKT2 (AKT serine/threonine kinase 2)
- DYRK2 (dual specificity tyrosine phosphorylation regulated kinase 2)
- EPM2AIP1 (EPM2A interacting protein 1)
- IGF1 (insulin like growth factor 1)
- IGF2 (insulin like growth factor 2)
- INS (insulin)
- INSR (insulin receptor)
- IRS1 (insulin receptor substrate 1)
- IRS2 (insulin receptor substrate 2)
- MAP4K2 (mitogen-activated protein kinase kinase kinase kinase 2)
- PHKA1 (phosphorylase kinase regulatory subunit alpha 1)
- PHKG2 (phosphorylase kinase catalytic subunit gamma 2)
- PPP1R3E (protein phosphatase 1 regulatory subunit 3E)
- PTRH2 (peptidyl-tRNA hydrolase 2)
- SORBS1 (sorbin and SH3 domain containing 1)
